regulation of DNA damage checkpoint (GO:2000001)
Homo sapiens, miEAA, GO Annotations indirect mature

microRNAs (344):
hsa-miR-3934-5p, hsa-miR-1264, hsa-miR-197-3p, hsa-miR-6742-3p, hsa-miR-6083, hsa-miR-4325, hsa-miR-214-5p, hsa-miR-548c-3p, hsa-miR-4684-5p, hsa-miR-1297, hsa-miR-4710, hsa-miR-513c-5p, hsa-miR-20b-5p, hsa-miR-616-5p, hsa-miR-130b-3p, hsa-miR-6771-5p, hsa-miR-6811-3p, hsa-miR-5571-3p, hsa-miR-6887-3p, hsa-miR-514b-5p, hsa-miR-138-1-3p, hsa-miR-6861-5p, hsa-miR-153-5p, hsa-miR-4487, hsa-miR-3689d,
hsa-miR-6715b-5p, hsa-miR-1277-5p, hsa-miR-124-3p, hsa-miR-4519, hsa-miR-4504, hsa-miR-4326, hsa-miR-596, hsa-miR-764, hsa-miR-223-5p, hsa-miR-1207-5p, hsa-miR-3682-5p, hsa-miR-92a-2-5p, hsa-miR-571, hsa-miR-16-5p, hsa-miR-874-5p, hsa-miR-6883-5p, hsa-miR-204-5p, hsa-miR-96-5p, hsa-miR-6819-3p, hsa-miR-25-3p, hsa-miR-520f-3p, hsa-let-7c-5p, hsa-miR-6795-3p, hsa-miR-215-5p, hsa-miR-99b-3p,
hsa-miR-4635, hsa-miR-8066, hsa-miR-224-3p, hsa-miR-512-3p, hsa-miR-6769b-5p, hsa-miR-585-5p, hsa-miR-4728-5p, hsa-miR-511-5p, hsa-miR-92a-1-5p, hsa-miR-1250-3p, hsa-miR-133a-5p, hsa-miR-26b-3p, hsa-miR-3926, hsa-miR-5682, hsa-miR-4465, hsa-miR-15a-5p, hsa-miR-1301-5p, hsa-miR-550a-3p, hsa-miR-940, hsa-miR-24-3p, hsa-miR-4755-5p, hsa-miR-654-5p, hsa-miR-489-3p, hsa-miR-5690, hsa-miR-218-5p,
hsa-miR-29a-3p, hsa-miR-573, hsa-miR-3151-5p, hsa-miR-10b-5p, hsa-miR-106b-5p, hsa-miR-526b-5p, hsa-miR-7705, hsa-miR-208a-5p, hsa-miR-149-3p, hsa-miR-939-3p, hsa-miR-8063, hsa-miR-339-5p, hsa-miR-4692, hsa-miR-6779-5p, hsa-miR-770-5p, hsa-miR-7975, hsa-miR-302c-3p, hsa-miR-27a-3p, hsa-miR-6501-3p, hsa-miR-4294, hsa-miR-103a-3p, hsa-miR-6516-5p, hsa-miR-26b-5p, hsa-miR-4454, hsa-miR-1909-3p,
hsa-miR-4712-5p, hsa-miR-6507-3p, hsa-miR-6849-3p, hsa-miR-921, hsa-miR-335-5p, hsa-miR-208b-5p, hsa-miR-4676-5p, hsa-miR-623, hsa-miR-499b-3p, hsa-miR-575, hsa-miR-5006-3p, hsa-miR-21-5p, hsa-miR-2115-5p, hsa-miR-6893-5p, hsa-miR-7854-3p, hsa-miR-6813-3p, hsa-miR-4291, hsa-miR-4321, hsa-miR-6727-3p, hsa-miR-6771-3p, hsa-miR-5011-5p, hsa-miR-6858-3p, hsa-miR-6733-3p, hsa-miR-6783-3p, hsa-miR-6875-3p,
hsa-miR-514a-3p, hsa-miR-6778-3p, hsa-miR-6767-3p, hsa-miR-1224-3p, hsa-miR-4755-3p, hsa-miR-766-3p, hsa-miR-548s, hsa-miR-490-3p, hsa-miR-6840-3p, hsa-miR-3689a-3p, hsa-miR-6871-3p, hsa-miR-29b-3p, hsa-miR-1915-3p, hsa-miR-219b-5p, hsa-miR-4279, hsa-miR-3163, hsa-miR-4763-3p, hsa-miR-328-3p, hsa-miR-877-3p, hsa-miR-519b-3p, hsa-miR-211-5p, hsa-miR-3121-5p, hsa-miR-30d-5p, hsa-miR-4711-3p, hsa-miR-4659b-3p,
hsa-miR-219a-1-3p, hsa-miR-3160-3p, hsa-miR-550a-5p, hsa-miR-19b-3p, hsa-miR-29c-3p, hsa-miR-4269, hsa-miR-6131, hsa-miR-146a-5p, hsa-miR-5088-3p, hsa-miR-32-5p, hsa-miR-876-5p, hsa-miR-1290, hsa-miR-106a-5p, hsa-miR-4307, hsa-miR-297, hsa-miR-107, hsa-miR-5003-3p, hsa-miR-4514, hsa-miR-564, hsa-miR-6881-3p, hsa-miR-550a-3-5p, hsa-miR-374b-3p, hsa-miR-493-3p, hsa-miR-4735-5p, hsa-miR-514b-3p,
hsa-miR-3925-3p, hsa-miR-548ah-5p, hsa-miR-3132, hsa-miR-371a-5p, hsa-miR-378j, hsa-miR-302a-5p, hsa-miR-498-5p, hsa-miR-6764-5p, hsa-miR-6799-5p, hsa-miR-4267, hsa-miR-182-5p, hsa-miR-6877-3p, hsa-miR-522-3p, hsa-miR-6821-3p, hsa-miR-574-5p, hsa-miR-4742-5p, hsa-miR-4786-5p, hsa-miR-3609, hsa-miR-23b-3p, hsa-miR-4310, hsa-miR-3116, hsa-miR-6826-3p, hsa-miR-5087, hsa-miR-3913-3p, hsa-miR-3613-3p,
hsa-miR-3685, hsa-miR-7157-5p, hsa-miR-371b-5p, hsa-miR-516a-3p, hsa-miR-17-5p, hsa-miR-384, hsa-miR-4775, hsa-miR-1226-3p, hsa-miR-558, hsa-miR-92b-3p, hsa-miR-181a-5p, hsa-miR-6792-5p, hsa-miR-367-3p, hsa-miR-4760-3p, hsa-miR-30c-5p, hsa-miR-7162-5p, hsa-miR-186-5p, hsa-miR-511-3p, hsa-miR-519c-3p, hsa-miR-6073, hsa-miR-122-5p, hsa-miR-7851-3p, hsa-miR-30b-5p, hsa-miR-4477a, hsa-miR-610,
hsa-miR-3184-3p, hsa-miR-6790-3p, hsa-miR-6852-5p, hsa-miR-6769a-5p, hsa-miR-125b-5p, hsa-miR-484, hsa-miR-500b-3p, hsa-miR-516b-3p, hsa-miR-4537, hsa-miR-3672, hsa-miR-193b-3p, hsa-miR-6758-3p, hsa-miR-3616-5p, hsa-miR-340-5p, hsa-miR-7977, hsa-miR-4722-3p, hsa-miR-590-3p, hsa-miR-6785-5p, hsa-miR-6808-5p, hsa-miR-155-5p, hsa-miR-92a-3p, hsa-miR-7855-5p, hsa-miR-3121-3p, hsa-miR-221-3p, hsa-miR-3174,
hsa-miR-373-5p, hsa-miR-6867-5p, hsa-miR-93-5p, hsa-miR-3149, hsa-miR-6864-3p, hsa-miR-499a-3p, hsa-miR-363-3p, hsa-miR-6839-5p, hsa-miR-372-5p, hsa-miR-4659a-3p, hsa-miR-1271-3p, hsa-miR-6872-3p, hsa-miR-27b-3p, hsa-miR-7106-5p, hsa-miR-1272, hsa-miR-3157-5p, hsa-miR-4691-3p, hsa-miR-3655, hsa-miR-197-5p, hsa-miR-190a-3p, hsa-miR-4698, hsa-miR-6780a-5p, hsa-miR-6499-3p, hsa-miR-5583-3p, hsa-miR-3675-3p,
hsa-miR-519a-3p, hsa-miR-26a-5p, hsa-miR-6747-3p, hsa-miR-519d-3p, hsa-miR-34a-5p, hsa-miR-6502-5p, hsa-miR-30b-3p, hsa-miR-6086, hsa-miR-7703, hsa-miR-142-3p, hsa-miR-6802-3p, hsa-miR-4662a-5p, hsa-miR-122-3p, hsa-miR-6722-3p, hsa-miR-1245a, hsa-miR-6740-3p, hsa-miR-670-3p, hsa-miR-6851-5p, hsa-miR-125a-3p, hsa-miR-1229-5p, hsa-miR-3689c, hsa-miR-4743-3p, hsa-miR-3713, hsa-miR-6746-5p, hsa-miR-1228-3p,
hsa-miR-212-5p, hsa-miR-138-5p, hsa-miR-378a-5p, hsa-miR-3190-5p, hsa-miR-492, hsa-miR-6847-3p, hsa-miR-30e-5p, hsa-miR-646, hsa-miR-508-5p, hsa-miR-4473, hsa-miR-7847-3p, hsa-miR-1343-3p, hsa-miR-455-3p, hsa-miR-5692a, hsa-miR-6514-3p, hsa-miR-30a-5p, hsa-miR-4652-3p, hsa-miR-541-3p, hsa-miR-3167, hsa-miR-192-5p, hsa-miR-3942-3p, hsa-miR-7152-3p, hsa-miR-567, hsa-miR-526b-3p, hsa-miR-324-5p,
hsa-miR-891a-3p, hsa-miR-1273h-5p, hsa-miR-4726-3p, hsa-miR-769-5p, hsa-miR-4694-3p, hsa-miR-3192-5p, hsa-miR-1976, hsa-miR-212-3p, hsa-miR-20a-5p, hsa-miR-10a-5p, hsa-miR-3689b-3p, hsa-miR-200c-5p, hsa-miR-578, hsa-miR-377-5p, hsa-miR-128-3p, hsa-miR-224-5p, hsa-miR-486-3p, hsa-miR-483-3p, hsa-miR-6715b-3p
